GO term: positive regulation of membrane depolarization during cardiac muscle cell action potential
Species: Rattus norvegicus
Database: Gene Ontology annotations
Description: Any process that activates or increases the frequency, rate or extent of membrane depolarization during a cardiac muscle cell action potential.
Identifier: GO:1900827
Synonyms: up regulation of membrane depolarization during cardiac muscle cell action potential; up-regulation of membrane depolarization during cardiac muscle cell action potential; upregulation of membrane depolarization during cardiac muscle cell action potential
Parent terms: is a regulation of membrane depolarization during cardiac muscle cell action potential; is a positive regulation of membrane depolarization
Regulates: positively regulates membrane depolarization during cardiac muscle cell action potential
Aspect: biological process
Evidence codes: IDA direct assay; IMP mutant phenotype; ISO sequence orthology

Genes annotated directly (2):
- Rangrf (RAN guanine nucleotide release factor): involved in, ISO
- Ank3 (ankyrin 3): involved in, IDA PMID:15579534; IMP (occurs in cardiac muscle cell) PMID:18180363
